Spine Osteoarthritis
Homo sapiens, Rat Genome Database disease ontology annotations

A degenerative joint disease involving the SPINE. It is characterized by progressive deterioration of the spinal articular cartilage (CARTILAGE, ARTICULAR), usually with hardening of the subchondral bone and outgrowth of bone spurs (OSTEOPHYTE).

Identifier: DOID:9005882
Synonyms: Lumbar Osteoarthritis; Spinal Osteoarthritis
Parent terms: is a osteoarthritis; is a Spondylarthritis
Evidence codes: EXP inferred from experiment; IAGP association of genotype and phenotype

Genes annotated directly (7):
- IL6 (interleukin 6): EXP from CTD PMID:34697729
- MIR337 (microRNA 337): EXP from CTD PMID:34697729
- LRP5 (LDL receptor related protein 5): susceptibility, IAGP PMID:17202888
- SKP2 (S-phase kinase associated protein 2): EXP from CTD PMID:34697729
- TNF (tumor necrosis factor): EXP from CTD PMID:34697729
- CXCL8 (C-X-C motif chemokine ligand 8): EXP from CTD PMID:34697729
- DUSP1 (dual specificity phosphatase 1): EXP from CTD PMID:34697729
